# vascular system

Organism: Homo sapiens
Source: Harmonizome dataset TISSUES Experimental Tissue Protein Expression Evidence Scores
Set type: tissue
Association: protein-tissue associations by integrating evidence from experimental studies
Measurement: association by data aggregation

The vessels of the body, especially the blood vessels. (BRENDA Tissue and Enzyme Source Ontology, BTO_0001085)

Genes (233):
EIF4G2, PLS3, TMSB4X, EMP1, SERPINH1, MCAM, CAVIN1, EFEMP1, VIM, FN1, CD44, IL1B, ZNF207, ENG, FTH1, PLAT, B2M, HEXB, OGN, TGFBI, P4HB, LMNA, CCN2, CSH2, CAV1,
HSP90AB1, SGK1, EEF1A1, ENO1, UBC, PKM, NONO, ACTA2, TPT1, FTL, XRCC6, APLP2, CALU, BGN, RPL26, RPL41, SRGN, ACTB, MMP1, HSPA8, ANXA2, RGS5, RGS4, MGP, HSP90B1,
EIF3L, CAP1, CCN1, GRN, RPL31, RPL37, RHOB, CALD1, MMADHC, TMSB15A, HYOU1, ACTR3, TPM1, SEPTIN7, RPS19, RPL10, PPP2R1A, THBS1, HSP90AA1, RPN1, RPS8, RPL23, GNAI3, STMN2, QARS,
ACTG1, TM4SF1, RPL38, RPL39, GPI, GJA1, CXCL6, VAMP3, RPL13A, TFPI2, RPLP1, SERPINE1, SERPINE2, VCAN, RACK1, ISLR, DCN, CLIC4, PSAP, PTTG1IP, FOS, TUBB, HSPA1A, YWHAE, ITGB1,
GLO1, DYNLL1, RPL9, RPL6, RPL4, HHIP, OS9, WDR1, DDX5, HDLBP, TMSB10, RPS20, WARS1, CALM2, DYNC1I2, MORF4L2, LOX, RPL17, NDRG1, RPL15, RPS29, RPL37A, SUMO2, PABPC1, RPS11,
EIF4A1, EIF4A2, TNFRSF1A, RPS27, AP2M1, RPS13, RPL36A, ESM1, CSDE1, RPS25, FAM170A, OAT, SPARCL1, RPL22, TPD52L2, ADGRL4, ELOVL5, GDI2, PLN, PEA15, BZW1, SERPINB2, YIPF5, EIF4B, RPL10A,
CALM1, TUBA1B, RPL21, HSPD1, PPP1CB, NUCB1, ARPC5, TNPO1, TXNRD1, RPS27A, TMEM135, UGDH, TMEM263, CTSB, RPS4X, RPS7, RPS6, ATRN, TMBIM6, ARL6IP1, CSNK1A1, VCP, LGALS1, PI4KAP2, S100A6,
RPS3A, PLK2, PRKCSH, ITGA5, RPL34, RPL35, RPL32, RPL30, ATF4, MYL6, RAP1B, TKT, HMGB1, ARL6IP5, FSTL1, PLOD1, RAB7A, NAP1L1, HNRNPH1, SPARC, PRDX1, RHOJ, B4GALT4, UBE2D3, ATP5F1A,
RARS1, RPL23A, EWSR1, GARS1, CD59, HNRNPF, TMED2, CD164, TMED4, RPS15A, PGK1, NPM1, SERP1, TMBIM1, MVP, LDHA, SH3BGRL, CDC42, POSTN, RPL3, COXFA4, SDCBP, RPL5, RBMX, WLS,
CCT3, CCT7, CCT5, RPL27A, HMGA1, EEF1G, SERINC3, LDHB
